Organism: Homo sapiens
Source: ChEA3 tissue library, adipose
Content: genes co-expressed with the factor in samples of this tissue

Co-expressed genes (300):
RP11-834C11.7, PIGBOS1, SUV39H1, RP11-505K9.4, RP11-274B21.13, VPS11, NKX6-2, RP11-15H20.8, SMIM10L2B, RP11-574E24.3, RP11-407P15.1, AGAP10P, RAB3A, TMEM191C, TDH, NOL12, RP11-1221G12.2, KCNC2, TIRAP, MISFA, RP11-104G3.2, NUPR2, CTD-2207L17.1, CH17-270A2.2, TMEM238L,
DLGAP2, RP11-111F5.5, UPK1A, SLC25A24P1, MBLAC1, CSPG4P5, ZC3H10, FAM182B, DDN, RFPL1, LINC00674, TRIM31, RP11-123K3.4, ALX3, RP11-343C2.9, ESRRAP2, RP11-96L14.7, LA16C-60H5.7, RP13-210D15.4, FAM238A, WASHC2EP, SYNJ2BP-COX16, LY6D, RP11-403F21.4, SLC68A1,
AC016582.2, RP11-81A22.5, CFAP47, ST3GAL1P1, KDM8, RP11-27I1.4, HCG22, CATSPERZ, ACSM5P1, GFOD3P, AC129778.2, RP1-37E16.12, RP4-614O4.11, ABHD16A, ZCCHC12, CLVS2, HSFY2, RP11-182J1.14, SMIM2, LAMP5, CPLX3, WASHC2FP, GPR61, KCNJ10, CEACAM20,
RP11-343C2.7, CIMIP6, IFITM4P, SVIL2P, FIGNL2, EVX1, DASS-23B5.1, FTCDNL1, E2F4, ANKRD18CP, SMIM10L2A, RP3-391O22.3, HNRNPA1P7, FAM25A, SERTM2, CTD-2666L21.1, RP11-403P17.5, BMS1P7, SLC39A12, DPPA2P4, C3orf85, PPP1R2P1, ZNF705A, GLUD1P2, UGT2B17,
NOS2, RP11-248C1.3, SRP54-AS1, CYP4A26P, FAM3D, DUXAP8, CHRM1, RP11-74C1.2, RP11-43F13.1, PTMAP4, CTC-295J13.3, RP11-345F18.1, GLUD1P6, RP11-193F5.4, FAM187B2P, RPSAP41, SPINK7, AC005779.2, RP11-23J9.6, DEFB109B, SERGEF, FSTL5, NUP210P3, APOA4, LGALS9DP,
GRM5, PARP4P3, RP11-106M3.2, KCNK4, ALPI, CALML3, LCT, RP11-84A14.6, RP11-322E11.6, CA7, RP11-402G3.5, MGAM2, RP11-303G3.6, RNASE7, CENPBD1P, DEFB109D, KRTAP5-2, CTD-2547E10.6, MIPEPP3, CLCA4, RP11-119J18.1, RP11-672F9.1, RPL23AP53, MRPL35P3, RP11-403I13.9,
LYPD8, AC144568.4, FAM90A12, ZNF57, XX-FW81066F1.2, PDE4DIPP4, CTD-2285G11.1, RPL23AP1, SMURF2P1, OR7E14P, RP11-15B24.3, OR52H2P, CTD-2313N18.7, RP11-586K12.13, RPS10P14, LDC1P, SIGLEC22P, NUS1P2, AP002884.2, OR8T1P, CEP164P1, SI, KCNJ4, SPTLC1P1, NBPF5P,
RP11-404P21.9, BRINP3, RP11-392E22.5, TSPEAR, AC004381.8, PGBD4P3, ACOT6, RP11-267J23.4, RP11-613H2.1, PFN1P4, MS4A15, H3P4, FAM25BP, VMA12, C6orf47, SNAPC5P1, RPL7P42, RP11-433C9.3, AC073464.7, UBE2L2, RP11-425L10.1, AC055876.1, RP11-157L3.6, AF001550.9, CCDC192,
PRSS51, RP11-145E5.5, INHCAP, RAB40AL, POLDIP2, YTHDF3, RP11-1223D19.2, RP11-474N8.9, OR6F1, RP11-403I13.4, AGAP13P, ZNRF2P2, UBE2Q2P6, LRRC74BNL, PFN1P3, GPR79P, CYP4A27P, GCSHP3, RP5-937E21.8, DEFB109A, CR848007.2, RP11-23J9.7, RP11-885B4.2, RP11-508N22.9, MRPL42P4,
TPTE2P5, RP11-454P7.3, ZP3RP, AP005242.1, ANTXRLP1, AC025263.3, ERLEC1P1, CTNNA2, SPDYE18, ALKBH6, RP11-58C22.1, LRRC37A6P, CCDC196, SULT1A3, MANEAL, CTXN2, RP11-213G2.1, RP11-506K19.1, KHDRBS2, RP11-301M17.1, GAD1, RP11-382B18.5, ZFP92, ENPP7P3, RPL23AP74,
CCL27, ZNF705EP, OR3A3, ACSM4, KRT18P12, SHISA6, ANKRD62P1, RIOX1, PPP1R2, RP11-727A23.1, RP11-763B22.3, RP11-496I2.5, ENPP7P4, AC000095.12, RP3-465N24.5, TRGV1, RP11-763B22.7, DEFB131A, APOA1, RP11-605P22.1, RP11-6B6.3, RP11-475I24.9, OR51B5, RNASE3, SNUPN,
RP11-369J21.13, MDP1, GJA9, ACMSD, RP11-402G3.3, ENPP7P1, UBXN8, TRIM26BP, CYP4F25P, EMG1, AC007272.3, RP11-756A22.7, SLC17A6, PTP4A1P6, RP11-77K12.5, FAM91A3P, BP-2171C21.2, EEF1DP2, CD99P1, CKS1BP7, LMAN1L, OR2A4, STRIP1, SERPINA15P, NR2E3

Transcription factor: HOXA7 (homeobox A7)
